GO term: heme transport
Species: Canis lupus familiaris
Database: Gene Ontology annotations
Description: The directed movement of heme, any compound of iron complexed in a porphyrin (tetrapyrrole) ring, into, out of or within a cell, or between cells, by means of some agent such as a transporter or pore.
Identifier: GO:0015886
Synonyms: haem transport
Parent terms: is a nitrogen compound transport; is a iron coordination entity transport
Child terms with annotated genes: heme transmembrane transport (2); heme export (2)
Aspect: biological process
Evidence codes: IBA biological aspect of ancestor; IEA electronic annotation

Genes annotated directly (3):
- ABCB6 (ATP binding cassette subfamily B member 6): involved in, IBA; IEA
- SLC48A1 (solute carrier family 48 member 1): involved in, IEA; IBA
- SLC46A1 (solute carrier family 46 member 1): involved in, IEA

Further genes annotated to more specific terms (3):
ABCC5, FLVCR1, FLVCR2
